Organism: Candida albicans SC5314
Source: Candida Genome Database phenotype annotations

Genes whose perturbation gives this phenotype (1):
- UBI4 (ubiquitin): null, homozygous diploid, classical genetics, liquid YPD medium, mixture of yeast, pseudohyphal and hyphal cells PMID:21269335

Phenotype: liquid culture appearance: abnormal
The appearance of a liquid culture of cells.
